# PMC7136968-EMMM-12-e11466-s004.xlsx-GeneSets-CAF Up - Skin SCC CAF Vs Dermal Fb - GSE37738

Organism: Homo sapiens
Source: Enrichr library Rummagene signatures
Set type: gene sets mined from supplementary tables of open-access papers
Resource: https://rummagene.com/

Labelled up (112):
LIF, SEMA7A, PRAG1, RIMBP2, SALL1, BCAT1, HBEGF, COL4A1, AGRN, FZD2, EGR2, AZIN2, TENM3, DACT1, TOX, PTK2B, YTHDC1, KRTAP1-1, CARD14, GLS, GHRL, HK2, SEH1L, DUSP7, SMIM10L1,
RAB39B, KRTAP1-5, PCED1B, CMKLR1, CPXM2, UBL4B, GTF2IRD1, SESN3, CHST6, LYPD1, DHX33, MPP2, AMHR2, PTPRE, CDH1, SPECC1, PDE4C, CPNE7, CDH13, FNDC1, EPDR1, GPRC5C, WNT5A, KCTD15, CELF1,
HOXD10, CSNK2A1, TMEM190, LY6K, PCDHGA3, SEMA5A, DSP, DAP, IGFBP3, KRTAP1-4, NEDD9, GFRA3, PUS10, EGR3, AFAP1L2, COL5A1, KSR1, CD6, DPYSL3, CHST5, KCTD1, CDKN1A, GALNT18, NOS1AP, TEKT4,
SLURP1, KRT19, APBA2, KLF5, PDE4B, CSNK2A3, DOC2A, PIK3CD, RRAD, AAK1, PRKCA, ISYNA1, NRG1, SPOCK1, CDC42BPB, KIF26B, OXTR, RUNX2, TOX2, SLC24A3, AMIGO2, KRTAP1-3, MSC, ALPL, HOXB13,
VSTM4, MYO15B, CFAP251, LAMA1, CSRP2, INHBE, LYN, SH3GL3, IGF2, SULF2, FBXO15, COL7A1

Study: PMC7136968, GSE37738
